TIFA
Homo sapiens, miEAA, miRTarBase mature

microRNAs (25):
- hsa-miR-4537
- hsa-miR-650
- hsa-miR-2467-3p
- hsa-miR-1247-3p
- hsa-miR-142-3p
- hsa-miR-921
- hsa-miR-3174
- hsa-miR-302f
- hsa-miR-940
- hsa-miR-4649-3p
- hsa-miR-6893-5p
- hsa-miR-6511a-5p
- hsa-miR-192-5p
- hsa-miR-3612
- hsa-miR-215-5p
- hsa-miR-1910-3p
- hsa-miR-1827
- hsa-miR-4768-3p
- hsa-miR-377-5p
- hsa-miR-4722-5p
- hsa-miR-6073
- hsa-miR-6086
- hsa-miR-6808-5p
- hsa-miR-4257
- hsa-miR-219b-3p
